Phenotype: abdominal 6 ventral oblique muscle cell
Species: Drosophila melanogaster
Database: FlyBase phenotype annotations (phenotypic class, or the anatomical structure affected)
Description: Any muscle cell (FBbt:00005074) that is part of some abdominal 6 ventral oblique muscle (FBbt:00058687).
Identifier: FBbt:00000881
Synonyms: A6 VO cell
Parent terms: is a A1-7 ventral oblique muscle cell; is a abdominal 6 oblique muscle cell; part of abdominal 6 ventral oblique muscle
Child terms with annotated genes: muscle cell of abdominal 6 ventral oblique muscle 1 (2); muscle cell of abdominal 6 ventral oblique muscle 2 (2); muscle cell of abdominal 6 ventral oblique muscle 3 (1); muscle cell of abdominal 6 ventral oblique muscle 6 (1)

Genes whose perturbation gives this phenotype (1):
- insc (inscuteable): insc<8> PMID:9347916

Further genes annotated to more specific terms (2):
rho, LanA
